cerebral cortex subventricular zone (part 3 of 3)
Mus musculus, Alliance of Genome Resources curated wild-type expression

Identifier: EMAPA:32704
Parent terms: is a telencephalon subventricular zone; part of cerebral cortex
Aspect: anatomical structure

Genes expressed here, continued:
- Pcdh7 (protocadherin 7): (TS22, RNA in situ) PMID:34321999
- Pck2 (phosphoenolpyruvate carboxykinase 2 (mitochondrial)): (TS22, RNA in situ) PMID:33798452
- Pclaf: (TS22, RNA in situ) PMID:21862448
- Pcna: (TS21, immunohistochemistry) PMID:27596508; (TS26, immunohistochemistry) PMID:27596508; 8 more
- Pcnt: (TS24, immunohistochemistry) PMID:25088364
- Pcp4: (TS22, RNA in situ) PMID:34321999
- Pde10a: (TS22, RNA in situ) PMID:34321999
- Pde1a: (TS22, RNA in situ) PMID:21862448
- Pde1b (phosphodiesterase 1B, Ca2+-calmodulin dependent): (TS22, RNA in situ) PMID:34321999
- Pde1c: (TS22, RNA in situ) PMID:34321999
- Pde6d: (TS22, RNA in situ) PMID:19521500
- Pdha1: (TS22, RNA in situ) PMID:19521500
- Pdk2: (TS22, RNA in situ) PMID:34321999
- Pdlim1: (TS22, RNA in situ) PMID:33798452
- Pdlim4: (TS22, RNA in situ) PMID:20798045; (TS22, RNA in situ) PMID:33798452
- Pdzrn3: (TS22, RNA in situ) PMID:34321999
- Peli1: (TS22, RNA in situ) PMID:34321999
- Per3: (TS24, RNA in situ) PMID:30971765
- Pex5: (TS22, RNA in situ) PMID:34321999
- Pfn1: (TS22, RNA in situ) PMID:34321999
- Pgm2l1: (TS22, RNA in situ) PMID:34321999
- Phactr1: (TS24, immunohistochemistry) PMID:28803787
- Phf1 (PHD finger protein 1): (TS22, RNA in situ) PMID:34321999; (TS22, RNA in situ) PMID:30186101
- Phf10: (TS22, RNA in situ) PMID:30186101
- Phf19 (PHD finger protein 19): (TS22, RNA in situ) PMID:30186101; (TS22, RNA in situ) PMID:20798045
- Phf21b: (TS22, RNA in situ) PMID:34321999
- Phf6: (TS23, RNA in situ) PMID:17698420
- Phgdh: (TS23, immunohistochemistry) PMID:27596508
- Phldb2 (pleckstrin homology like domain, family B, member 2): (TS22, RNA in situ) PMID:34321999
- Pidd1: (TS22, RNA in situ) PMID:33798452
- Piezo1: (TS22, RNA in situ) PMID:38411929; (TS20, RNA in situ) PMID:38411929; 2 more
- Pik3ca: (TS22, RNA in situ) PMID:34321999
- Pik3r3: (TS22, RNA in situ) PMID:33798452; (TS22, RNA in situ) PMID:34321999
- Pin1: (TS23, immunohistochemistry) PMID:22645310
- Pipox: (TS22, RNA in situ) PMID:34321999
- Pirb (paired Ig-like receptor B): (TS22, immunohistochemistry) PMID:24449409
- Pkm: (TS22, RNA in situ) PMID:19521500
- Pla2g4b: (TS22, RNA in situ) PMID:34321999
- Plagl1: (TS26, immunohistochemistry) PMID:26424889; (TS23, RNA in situ) PMID:16193498; 5 more
- Plagl2: (TS22, RNA in situ) PMID:34321999
- Plcb1: (TS22, RNA in situ) PMID:34321999
- Plcxd2: (TS22, RNA in situ) PMID:34321999
- Plekha2: (TS22, RNA in situ) PMID:34321999
- Plekhf2: (TS22, RNA in situ) PMID:34321999
- Plk1: (TS22, RNA in situ) PMID:21862448
- Plk3: (TS22, RNA in situ) PMID:34321999
- Plk5 (polo like kinase 5): (TS22, RNA in situ) PMID:20798045
- Plp1: (TS25, immunohistochemistry) PMID:12966208; (TS28, immunohistochemistry) PMID:12966208
- Plppr1: (TS23, RNA in situ) PMID:16144631; (TS22, RNA in situ) PMID:16144631
- Plppr5 (phospholipid phosphatase related 5): (TS22, RNA in situ) PMID:34321999
- Plxna2 (plexin A2): (TS22, RNA in situ) PMID:34321999; (TS26, RNA in situ) PMID:11241833
- Plxna4: (TS23, RNA in situ) PMID:21862448; (TS23, RNA in situ) PMID:12591607; 2 more
- Plxnb2: (TS22, RNA in situ) PMID:34321999
- Pmaip1: (TS22, RNA in situ) PMID:20798045
- Pogz: (TS25, immunohistochemistry) PMID:31430754; (TS23, immunohistochemistry) PMID:31430754
- Polr1d: (TS22, RNA in situ) PMID:34321999
- Polr2a: (TS22, RNA in situ) PMID:34321999
- Polr2k: (TS22, RNA in situ) PMID:19521500
- Pou2f1: (TS20, RNA in situ) PMID:23720416; (TS21, RNA in situ) PMID:23720416; 1 more
- Pou3f1: (TS22, RNA in situ) PMID:34321999; (TS25, RNA in situ) PMID:15163631
- Pou3f2: (TS22, RNA in situ) PMID:34321999; (TS23, immunohistochemistry) PMID:9106466; 4 more
- Ppfia2: (TS22, RNA in situ) PMID:34321999
- Ppp1ca: (TS22, RNA in situ) PMID:34321999
- Ppp1r13l: (TS24, immunohistochemistry) PMID:37284462; (TS25, RNA in situ) PMID:37284462; 1 more
- Ppp1r1a: (TS22, RNA in situ) PMID:21862448
- Ppp2ca: (TS22, RNA in situ) PMID:34321999
- Ppp2r2b: (TS22, RNA in situ) PMID:34321999
- Ppp2r3c: (TS22, RNA in situ) PMID:34321999
- Pqbp1: (TS23, RNA in situ) PMID:16190883; (TS26, RNA in situ) PMID:16190883
- Prdm16: (TS22, RNA in situ) PMID:34321999
- Prex1 (phosphatidylinositol-3,4,5-trisphosphate-dependent Rac exchange factor 1): (TS25, RNA in situ) PMID:15858067; (TS22, RNA in situ) PMID:34321999
- Prickle1: (TS23, RNA in situ) PMID:23420014; (TS24, RNA in situ) PMID:23420014
- Prickle2: (TS22, RNA in situ) PMID:34321999
- Prkci: (TS22, RNA in situ) PMID:34321999
- Prkcz: (TS22, RNA in situ) PMID:34321999
- Prkg1: (TS22, immunohistochemistry) PMID:16154207; (TS25, immunohistochemistry) PMID:16154207
- Prnp: (TS22, RNA in situ) PMID:20394048
- Prom1: (TS22, RNA in situ) PMID:34321999
- Prox1: (TS24, immunohistochemistry) PMID:17117441; (TS26, immunohistochemistry) PMID:17117441; 1 more
- Prune2: (TS22, RNA in situ) PMID:34321999
- Psmc1: (TS22, RNA in situ) PMID:34321999
- Psme4: (TS22, RNA in situ) PMID:34321999
- Ptbp1: (TS24, knock-in reporter) PMID:21423341; (TS20, knock-in reporter) PMID:21423341
- Ptbp3: (TS22, RNA in situ) PMID:19521500
- Ptch2: (TS22, RNA in situ) PMID:34321999
- Pten: (TS22, RNA in situ) PMID:19521500
- Ptma: (TS24, RNA in situ) PMID:8866647; (TS26, RNA in situ) PMID:8866647
- Ptprd: (TS21, immunohistochemistry) PMID:31914388; (TS22, RNA in situ) PMID:34321999
- Ptprk: (TS26, RNA in situ) PMID:9510027; (TS22, RNA in situ) PMID:9510027; 2 more
- Ptpru: (TS28, RNA in situ) PMID:9510027
- Puf60: (TS22, RNA in situ) PMID:19521500
- Pxylp1: (TS22, RNA in situ) PMID:34321999
- Qtman: (TS22, RNA in situ) PMID:34321999
- Rab10: (TS22, RNA in situ) PMID:34321999
- Rab18: (TS27, immunohistochemistry) PMID:26879639; (TS22, RNA in situ) PMID:34321999; 2 more
- Rab8b: (TS22, RNA in situ) PMID:34321999
- Rad51: (TS22, RNA in situ) PMID:33798452
- Rae1: (TS22, RNA in situ) PMID:34321999
- Ran (RAN, member RAS oncogene family): (TS22, RNA in situ) PMID:19521500
- Ranbp9: (TS22, RNA in situ) PMID:34321999
- Rangap1 (RAN GTPase activating protein 1): (TS22, immunohistochemistry) PMID:27717094
- Rasgef1b: (TS22, RNA in situ) PMID:34321999; (TS22, RNA in situ) PMID:18725516
- Rb1: (TS22, RNA in situ) PMID:34321999
- Rbbp7 (retinoblastoma binding protein 7, chromatin remodeling factor): (TS22, RNA in situ) PMID:19521500; (TS22, RNA in situ) PMID:33798452
- Rbfox1: (TS23, RNA in situ) PMID:21346316; (TS26, immunohistochemistry) PMID:19564422
- Rbfox2: (TS22, immunohistochemistry) PMID:39532536; (TS26, immunohistochemistry) PMID:19564422; 2 more
- Rbfox3: (TS26, immunohistochemistry) PMID:19564422; (TS20, immunohistochemistry) PMID:23180766; 2 more
- Rbm39: (TS22, RNA in situ) PMID:34321999
- Rbm4: (TS20, immunohistochemistry) PMID:29581187
- Rbm8a: (TS22, RNA in situ) PMID:34321999; (TS24, immunohistochemistry) PMID:26094033
- Rbms1: (TS21, immunohistochemistry) PMID:35754370
- Rbp1: (TS22, RNA in situ) PMID:21862448
- Rbpj: (TS22, RNA in situ) PMID:34321999
- Rc3h2: (TS22, RNA in situ) PMID:34321999
- Rcc2: (TS22, RNA in situ) PMID:34321999
- Rcor1: (TS22, RNA in situ) PMID:34321999
- Rcor2: (TS22, RNA in situ) PMID:30186101; (TS22, RNA in situ) PMID:34321999
- Recql: (TS22, RNA in situ) PMID:19521500
- Recql4: (TS22, RNA in situ) PMID:19720120
- Reep3: (TS22, RNA in situ) PMID:21345367
- Reln: (TS22, RNA in situ) PMID:25085881
- Rgmb: (TS24, RNA in situ) PMID:23457482
- Rgs10: (TS22, RNA in situ) PMID:34321999; (TS22, RNA in situ) PMID:20798045
- Rhag: (TS22, RNA in situ) PMID:19521500
- Rhbdl3: (TS22, RNA in situ) PMID:34321999
- Rian: (TS23, RNA in situ) PMID:21855964; (TS23, RNA in situ) PMID:21305344
- Rimklb: (TS22, RNA in situ) PMID:34321999
- Rlbp1: (TS22, RNA in situ) PMID:34321999
- Rnaseh2a: (TS21, immunohistochemistry) PMID:22579044
- Rnaseh2b: (TS21, immunohistochemistry) PMID:22579044
- Rnaseh2c: (TS21, immunohistochemistry) PMID:22579044
- Rnasel: (TS22, RNA in situ) PMID:34321999
- Rnd3: (TS22, RNA in situ) PMID:34321999
- Rnf2: (TS22, RNA in situ) PMID:34321999
- Rnf38: (TS22, RNA in situ) PMID:34321999
- Rnf7 (ring finger protein 7): (TS24, knock-in reporter) PMID:30269386
- Rnu6 (U6 small nuclear RNA): (TS22, RNA in situ) PMID:30578296
- Robo1: (TS25, immunohistochemistry) PMID:18054781; (TS23, immunohistochemistry) PMID:18054781
- Robo2 (roundabout guidance receptor 2): (TS25, immunohistochemistry) PMID:18054781; (TS23, immunohistochemistry) PMID:18054781
- Rpl10a: (TS22, RNA in situ) PMID:19521500
- Rpl13: (TS22, RNA in situ) PMID:34321999
- Rprd2: (TS22, RNA in situ) PMID:34321999
- Rps11: (TS22, RNA in situ) PMID:19521500
- Rps20: (TS22, RNA in situ) PMID:19521500
- Rps27: (TS22, RNA in situ) PMID:19521500
- Rps4l: (TS22, RNA in situ) PMID:34321999
- Rps5: (TS23, immunohistochemistry) PMID:36482253; (TS20, immunohistochemistry) PMID:36482253
- Rps6ka2: (TS22, RNA in situ) PMID:34321999
- Rps6ka3 (ribosomal protein S6 kinase A3): (TS21, immunohistochemistry) PMID:20832397
- Rps9: (TS22, RNA in situ) PMID:19521500
- Rras2: (TS22, RNA in situ) PMID:21862448
- Rrm2: (TS22, RNA in situ) PMID:33798452
- Rtn2: (TS22, RNA in situ) PMID:34321999
- Rtn4r: (TS22, immunohistochemistry) PMID:24449409
- Rtraf (RNA transcription, translation and transport factor): (TS22, RNA in situ) PMID:21862448
- Rundc3a: (TS22, RNA in situ) PMID:34321999
- Rwdd3: (TS22, RNA in situ) PMID:34321999; (TS22, RNA in situ) PMID:18725516
- Rybp: (TS24, immunohistochemistry) PMID:16055728; (TS22, RNA in situ) PMID:30186101; 1 more
- Ryk: (TS22, RNA in situ) PMID:34321999
- S100b: (TS28, immunohistochemistry) PMID:25044744
- Sall3: (TS20, RNA in situ) PMID:23720416; (TS21, RNA in situ) PMID:23720416
- Samd4b: (TS20, RNA in situ) PMID:26609159; (TS20, immunohistochemistry) PMID:26609159; 1 more
- Sar1b: (TS22, immunohistochemistry) PMID:33002559
- Sass6: (TS22, RNA in situ) PMID:33798452
- Satb2: (TS22, RNA in situ) PMID:34321999; (TS26, immunohistochemistry) PMID:25556659
- Sbno1: (TS22, RNA in situ) PMID:34321999
- Scn5a: (TS22, RNA in situ) PMID:34321999
- Scrib: (TS22, RNA in situ) PMID:34321999
- Scrn1: (TS22, RNA in situ) PMID:21862448
- Scrt2: (TS22, RNA in situ) PMID:33798452; (TS22, RNA in situ) PMID:34321999
- Sdc1: (TS23, immunohistochemistry) PMID:22936997
- Sdc3: (TS22, RNA in situ) PMID:18725516
- Sdccag8: (TS21, knock-in reporter) PMID:25088364; (TS25, knock-in reporter) PMID:25088364; 2 more
- Sec24d: (TS22, RNA in situ) PMID:34321999
- Sel1l3: (TS22, RNA in situ) PMID:34321999
- Sema3a: (TS22, RNA in situ) PMID:21862448
- Sema3c (sema domain, immunoglobulin domain (Ig), short basic domain, secreted, (semaphorin) 3C): (TS24, RNA in situ) PMID:9811588; (TS23, RNA in situ) PMID:16766700; 6 more
- Sema5a: (TS22, RNA in situ) PMID:34321999
- Sema6d: (TS23, RNA in situ) PMID:21862448
- Senp2: (TS22, RNA in situ) PMID:25299344
- Senp3: (TS24, immunohistochemistry) PMID:34988397
- Senp5: (TS24, immunohistochemistry) PMID:34988397
- Septin14: (TS23, immunohistochemistry) PMID:20181826
- Septin3: (TS22, RNA in situ) PMID:34321999
- Septin5: (TS22, RNA in situ) PMID:34321999
- Septin7 (septin 7): (TS22, RNA in situ) PMID:34321999
- Septin9: (TS22, RNA in situ) PMID:34321999
- Serinc5: (TS22, RNA in situ) PMID:34321999
- Serping1: (TS22, RNA in situ) PMID:34321999; (TS22, RNA in situ) PMID:18725516
- Serpinh1: (TS22, RNA in situ) PMID:21862448
- Serpini1: (TS22, RNA in situ) PMID:34321999
- Sesn1: (TS22, RNA in situ) PMID:34321999
- Setd2: (TS24, immunohistochemistry) PMID:34226540; (TS22, immunohistochemistry) PMID:34226540
- Setd5: (TS22, RNA in situ) PMID:34321999
- Setdb2: (TS22, RNA in situ) PMID:34321999
- Sez6: (TS25, RNA in situ) PMID:12351182
- Sfpq: (TS22, RNA in situ) PMID:34321999
- Sfrp1: (TS27, immunohistochemistry) PMID:35210419; (TS28, immunohistochemistry) PMID:35210419; 1 more
- Sgo1: (TS22, RNA in situ) PMID:33798452
- Sgo2a: (TS22, RNA in situ) PMID:30635555
- Sh3bp5l: (TS22, RNA in situ) PMID:34321999
- Shfl: (TS22, RNA in situ) PMID:20798045
- Shisa2: (TS22, RNA in situ) PMID:34321999
- Sin3a: (TS22, RNA in situ) PMID:34321999; (TS26, immunohistochemistry) PMID:27399968; 3 more
- Ska1: (TS22, RNA in situ) PMID:33798452
- Slc15a2: (TS22, RNA in situ) PMID:34321999
- Slc17a6: (TS25, RNA in situ) PMID:17651422; (TS23, RNA in situ) PMID:17651422; 5 more
- Slc1a3: (TS25, immunohistochemistry) PMID:17604699; (TS20, immunohistochemistry) PMID:29141232; 1 more
- Slc23a2: (TS25, RNA in situ) PMID:27596508; (TS23, immunohistochemistry) PMID:27596508
- Slc2a4: (TS22, RNA in situ) PMID:33798452
- Slc30a3: (TS26, RNA in situ) PMID:12401442
- Slc32a1 (solute carrier family 32 (GABA vesicular transporter), member 1): (TS22, RNA in situ) PMID:34321999
- Slc35b4: (TS22, RNA in situ) PMID:20798045
- Slc44a1: (TS22, RNA in situ) PMID:34321999
- Slc6a1: (TS22, RNA in situ) PMID:34321999
- Slc7a10 (solute carrier family 7 (cationic amino acid transporter, y+ system), member 10): (TS22, RNA in situ) PMID:20798045
- Slf1: (TS22, RNA in situ) PMID:34321999
- Slitrk1: (TS25, RNA in situ) PMID:14550773; (TS22, RNA in situ) PMID:34321999
- Slitrk2 (SLIT and NTRK-like family, member 2): (TS25, RNA in situ) PMID:14550773
- Slitrk4: (TS25, RNA in situ) PMID:14550773
- Slitrk5: (TS25, RNA in situ) PMID:14550773
- Smad2 (SMAD family member 2): (TS22, RNA in situ) PMID:34321999
- Smarca4: (TS22, RNA in situ) PMID:34321999
- Smarca5: (TS22, RNA in situ) PMID:30186101; (TS22, RNA in situ) PMID:34321999
- Smarcb1: (TS22, RNA in situ) PMID:30186101; (TS22, RNA in situ) PMID:34321999
- Smarcd3: (TS22, RNA in situ) PMID:30186101; (TS22, RNA in situ) PMID:34321999
- Snai1: (TS24, immunohistochemistry) PMID:24719096
- Snapc3: (TS22, RNA in situ) PMID:34321999
- Sncaip: (TS22, RNA in situ) PMID:34321999
- Snd1: (TS22, RNA in situ) PMID:34321999
- Snip1: (TS22, RNA in situ) PMID:19521500
- Snx12: (TS24, immunohistochemistry) PMID:22109349
- Sorbs2: (TS22, RNA in situ) PMID:34321999; (TS22, RNA in situ) PMID:18725516
- Sorl1: (TS24, RNA in situ) PMID:9510025; (TS22, RNA in situ) PMID:34321999
- Sox10: (TS27, immunohistochemistry) PMID:16148239
- Sox11: (TS23, RNA in situ) PMID:22687574; (TS22, RT-PCR) PMID:21873192; 6 more
- Sox2: (TS28, immunohistochemistry) PMID:35210419; (TS28, immunohistochemistry) PMID:25556659; 16 more
- Sox4: (TS21, immunohistochemistry) PMID:34431536; (TS22, RNA in situ) PMID:34321999; 1 more
- Sox4os: (TS25, RNA in situ) PMID:26802803; (TS27, RNA in situ) PMID:26802803
- Sox5: (TS21, RNA in situ) PMID:22735158
- Sp8 (trans-acting transcription factor 8): (TS24, immunohistochemistry) PMID:22791192
- Spag5: (TS22, RNA in situ) PMID:19521500; (TS22, RNA in situ) PMID:30635555; 1 more
- Sparc: (TS22, RNA in situ) PMID:34321999
- Sparcl1: (TS24, RNA in situ) PMID:35253855
- Spc24: (TS22, RNA in situ) PMID:33798452
- Spc25: (TS22, RNA in situ) PMID:33798452
- Spred1: (TS22, RNA in situ) PMID:20047999; (TS25, RNA in situ) PMID:20047999
- Sptbn1: (TS22, RNA in situ) PMID:34321999
- Srebf1: (TS22, RNA in situ) PMID:21440680
- Srgap3: (TS22, RNA in situ) PMID:34321999
- Ss18: (TS22, RNA in situ) PMID:30186101; (TS22, RNA in situ) PMID:34321999
- Ss18l1: (TS22, RNA in situ) PMID:30186101; (TS22, RNA in situ) PMID:34321999
- Sst: (TS22, RNA in situ) PMID:34321999
- Sstr2: (TS22, RNA in situ) PMID:34321999; (TS22, RNA in situ) PMID:30635555; 2 more
- St18: (TS22, RNA in situ) PMID:34321999
- St8sia4: (TS22, RNA in situ) PMID:34321999
- Stard3: (TS22, RNA in situ) PMID:34321999
- Stat3: (TS22, RNA in situ) PMID:19521500; (TS22, RNA in situ) PMID:34321999; 1 more
- Stau1: (TS26, immunohistochemistry) PMID:34678304; (TS20, immunohistochemistry) PMID:34678304
- Stau2 (staufen double-stranded RNA binding protein 2): (TS23, immunohistochemistry) PMID:34345913; (TS22, RNA in situ) PMID:34321999; 1 more
- Stk11: (TS22, RNA in situ) PMID:34321999
- Stk16: (TS22, RNA in situ) PMID:34321999
- Stk24: (TS23, immunohistochemistry) PMID:34518307; (TS22, RNA in situ) PMID:34321999
- Stk25: (TS23, immunohistochemistry) PMID:34518307
- Strada: (TS25, immunohistochemistry) PMID:20424326
- Stx1a: (TS25, immunohistochemistry) PMID:29191246
- Stxbp1: (TS27, immunohistochemistry) PMID:29191246; (TS25, immunohistochemistry) PMID:29191246; 1 more
- Stxbp2: (TS22, RNA in situ) PMID:34321999
- Stxbp6 (syntaxin binding protein 6 (amisyn)): (TS22, RNA in situ) PMID:21862448
- Supt16: (TS22, RNA in situ) PMID:34321999
- Svet1: (TS25, RNA in situ) PMID:17706960; (TS22, RNA in situ) PMID:11493521; 9 more
- Sybu: (TS22, RNA in situ) PMID:34321999
- Syn2: (TS22, RNA in situ) PMID:34321999
- Syne2: (TS22, RNA in situ) PMID:21862448; (TS22, RNA in situ) PMID:34321999
- Synpr: (TS22, RNA in situ) PMID:34321999
- Synrg: (TS22, RNA in situ) PMID:34321999
- Syt7: (TS22, RNA in situ) PMID:34321999
- Tac2: (TS22, RNA in situ) PMID:34321999
- Tacc2: (TS22, RNA in situ) PMID:34321999
- Tacc3: (TS22, RNA in situ) PMID:21862448
- Tagln3: (TS22, RNA in situ) PMID:34321999
- Tbc1d8 (TBC1 domain family, member 8): (TS22, RNA in situ) PMID:34321999
- Tbr1: (TS26, immunohistochemistry) PMID:25556659
- Tcaf1: (TS22, RNA in situ) PMID:34321999
- Tcerg1: (TS22, RNA in situ) PMID:34321999
- Tcf12: (TS22, RNA in situ) PMID:21862448; (TS21, RNA in situ) PMID:35147187; 1 more
- Tcf3: (TS22, RNA in situ) PMID:34321999
- Tcf4: (TS23, RNA in situ) PMID:16919471; (TS26, RNA in situ) PMID:16919471; 2 more
- Tcp1: (TS22, RNA in situ) PMID:19521500
- Tead1: (TS22, immunohistochemistry) PMID:39557142; (TS24, immunohistochemistry) PMID:39557142; 1 more
- Tead2: (TS22, RNA in situ) PMID:34321999
- Tedc1: (TS22, RNA in situ) PMID:34321999
- Tenm4: (TS27, RNA in situ) PMID:16919471; (TS23, RNA in situ) PMID:16919471; 1 more
- Tfam: (TS22, RNA in situ) PMID:34321999
- Tfap2c: (TS21, RNA in situ) PMID:30635555
- Tfdp2: (TS22, RNA in situ) PMID:21440680; (TS22, RNA in situ) PMID:34321999
- Tgfb2: (TS22, RNA in situ) PMID:33798452
- Thbs3: (TS22, RNA in situ) PMID:34321999
- Thsd7a: (TS22, RNA in situ) PMID:34321999
- Thtpa: (TS22, RNA in situ) PMID:34321999
- Tifa: (TS22, RNA in situ) PMID:21862448
- Timeless: (TS25, RNA in situ) PMID:25448545; (TS25, immunohistochemistry) PMID:25448545; 2 more
- Tinf2: (TS22, RNA in situ) PMID:33798452
- Tk1: (TS22, RNA in situ) PMID:19521500
- Tle1: (TS24, RNA in situ) PMID:21862448; (TS24, RNA in situ) PMID:8645603; 1 more
- Tle3: (TS24, RNA in situ) PMID:8645603
- Tlr2: (TS23, immunohistochemistry) PMID:20456021
- Tm9sf2 (transmembrane 9 superfamily member 2): (TS22, RNA in situ) PMID:19521500
- Tmem131 (transmembrane protein 131): (TS22, RNA in situ) PMID:34321999
- Tmem176b: (TS22, RNA in situ) PMID:34321999
- Tmem177: (TS22, RNA in situ) PMID:34321999
- Tmem184c: (TS22, RNA in situ) PMID:19521500
- Tmem44 (transmembrane protein 44): (TS22, RNA in situ) PMID:34321999
- Tmem50b: (TS22, RNA in situ) PMID:34321999
- Tmem74: (TS22, RNA in situ) PMID:34321999
- Tmpo: (TS22, RNA in situ) PMID:21440680
- Tmsb4x: (TS22, RNA in situ) PMID:34321999; (TS22, RNA in situ) PMID:19521500
- Tnfaip1: (TS22, immunohistochemistry) PMID:25888806
- Tnfaip8l2: (TS22, RNA in situ) PMID:34321999
- Tnrc6a: (TS22, RNA in situ) PMID:34321999
- Tnrc6c: (TS22, RNA in situ) PMID:34321999
- Tob2: (TS22, RNA in situ) PMID:34321999
- Top1: (TS22, RNA in situ) PMID:34321999
- Top2a: (TS22, RNA in situ) PMID:21862448; (TS22, RNA in situ) PMID:30635555
- Top2b: (TS22, RNA in situ) PMID:34321999
- Tpbg: (TS22, RNA in situ) PMID:21862448
- Tra2b: (TS22, RNA in situ) PMID:34321999
- Trak2: (TS22, RNA in situ) PMID:34321999
- Trappc9: (TS27, immunohistochemistry) PMID:20004763
- Trhr: (TS22, RNA in situ) PMID:34321999
- Tril: (TS22, RNA in situ) PMID:34321999
- Trim2: (TS22, RNA in situ) PMID:34321999
- Trim32: (TS22, immunohistochemistry) PMID:23828567
- Trim9: (TS22, RNA in situ) PMID:34321999; (TS23, RNA in situ) PMID:17953485; 1 more
- Trip6: (TS28, immunohistochemistry) PMID:25044744
- Trmt6: (TS22, RNA in situ) PMID:34321999
- Trnp1: (TS28, immunohistochemistry) PMID:23622239; (TS22, immunohistochemistry) PMID:23622239
- Trp53: (TS22, RNA in situ) PMID:34321999
- Trp53bp1: (TS28, immunohistochemistry) PMID:26303202
- Trp53inp1: (TS22, RNA in situ) PMID:18725516; (TS22, RNA in situ) PMID:34321999
- Trp53inp2: (TS22, RNA in situ) PMID:18725516; (TS22, RNA in situ) PMID:34321999
- Trps1 (transcriptional repressor GATA binding 1): (TS22, RNA in situ) PMID:21862448; (TS24, RNA in situ) PMID:21862448
- Tsc22d1: (TS22, RNA in situ) PMID:34321999
- Tsc22d4 (Tsc22 domain family, member 4): (TS20, RNA in situ) PMID:15895388; (TS28, RNA in situ) PMID:15895388
- Tspan5 (tetraspanin 5): (TS24, RNA in situ) PMID:11472858; (TS27, RNA in situ) PMID:11472858; 2 more
- Tspan7 (tetraspanin 7): (TS22, RNA in situ) PMID:34321999
- Ttc28 (tetratricopeptide repeat domain 28): (TS22, RNA in situ) PMID:34321999
- Ttc33: (TS22, RNA in situ) PMID:19521500
- Ttc8: (TS24, immunohistochemistry) PMID:14520415
- Tuba8: (TS23, RNA in situ) PMID:19896110
- Tubb3 (tubulin, beta 3 class III): (TS26, immunohistochemistry) PMID:10920050; (TS26, immunohistochemistry) PMID:27596508; 19 more
- Tubb4a: (TS22, RNA in situ) PMID:34321999
- Tubb5: (TS22, RNA in situ) PMID:23246003
- Twist1: (TS22, RNA in situ) PMID:34321999
- Tyms: (TS22, RNA in situ) PMID:33798452
- Ube2g2: (TS22, RNA in situ) PMID:34321999
- Ube2ql1: (TS22, RNA in situ) PMID:34321999
- Ube2t: (TS22, RNA in situ) PMID:33798452
- Ubtf: (TS22, RNA in situ) PMID:19521500
- Ucp2 (uncoupling protein 2 (mitochondrial, proton carrier)): (TS23, immunohistochemistry) PMID:28276603
- Ulk1: (TS22, RNA in situ) PMID:34321999
- Ulk4: (TS28, immunohistochemistry) PMID:24284070
- Unc5a: (TS24, RNA in situ) PMID:23457482
- Unc5b: (TS24, RNA in situ) PMID:23457482
- Unc5c: (TS24, RNA in situ) PMID:23457482
- Unc5d: (TS27, RNA in situ) PMID:21216843; (TS27, RNA in situ) PMID:21673655; 12 more
- Uri1: (TS22, RNA in situ) PMID:19521500
- Usp38 (ubiquitin specific peptidase 38): (TS22, RNA in situ) PMID:34321999
- Usp39 (ubiquitin specific peptidase 39): (TS22, RNA in situ) PMID:19521500
- Usp49: (TS22, RNA in situ) PMID:34321999
- Ust: (TS22, RNA in situ) PMID:34321999
- Uxt: (TS22, RNA in situ) PMID:21862448
- Vangl2: (TS22, RNA in situ) PMID:34321999
- Vav2: (TS22, RNA in situ) PMID:34321999
- Vax2: (TS22, RNA in situ) PMID:20798045
- Vcp: (TS22, RNA in situ) PMID:19521500
- Virma: (TS22, RNA in situ) PMID:34321999
- Vopp1: (TS22, RNA in situ) PMID:34321999
- Wdr1: (TS22, RNA in situ) PMID:19521500
- Wdr47 (WD repeat domain 47): (TS22, RNA in situ) PMID:34321999; (TS28, western) PMID:32320668
- Wdr62 (WD repeat domain 62): (TS22, RNA in situ) PMID:20729831; (TS23, immunohistochemistry) PMID:20729831; 4 more
- Wwc1: (TS22, RNA in situ) PMID:34321999
- Xlr3c: (TS22, RNA in situ) PMID:34321999
- Xpo1: (TS21, immunohistochemistry) PMID:32008040; (TS23, immunohistochemistry) PMID:32008040
- Ybx1: (TS22, RNA in situ) PMID:34321999
- Ywhaq: (TS22, RNA in situ) PMID:19521500
- Zbtb1: (TS22, RNA in situ) PMID:21862448
- Zbtb18: (TS22, immunohistochemistry) PMID:28506232; (TS23, RNA in situ) PMID:22119643; 1 more
- Zbtb20: (TS28, immunohistochemistry) PMID:11744704; (TS28, RNA in situ) PMID:11744704
- Zc2hc1a: (TS22, RNA in situ) PMID:34321999
- Zc3h12a: (TS26, immunohistochemistry) PMID:27523618; (TS21, immunohistochemistry) PMID:27523618; 2 more
- Zc3h4: (TS22, RNA in situ) PMID:19521500
- Zcchc12: (TS22, RNA in situ) PMID:34321999
- Zdhhc2 (zinc finger, DHHC domain containing 2): (TS23, RNA in situ) PMID:21862448
- Zfhx2os: (TS21, RNA in situ) PMID:16257534; (TS22, RNA in situ) PMID:16257534; 1 more
- Zfp111: (TS22, RNA in situ) PMID:33798452
- Zfp219: (TS22, RNA in situ) PMID:34321999
- Zfp335: (TS22, immunohistochemistry) PMID:23178126
- Zfp365: (TS22, RNA in situ) PMID:25698733
- Zfp367: (TS22, RNA in situ) PMID:33798452
- Zfp36l1: (TS22, RNA in situ) PMID:21862448
- Zfp41: (TS22, RNA in situ) PMID:34321999
- Zfp462 (zinc finger protein 462): (TS22, RNA in situ) PMID:17207666; (TS23, RNA in situ) PMID:17207666; 2 more
- Zfp599: (TS22, RNA in situ) PMID:34321999
- Zfp608: (TS22, RT-PCR) PMID:21873192
- Zfp687: (TS22, RNA in situ) PMID:33798452
- Zfp811: (TS22, RNA in situ) PMID:34321999
- Zfp825: (TS22, RNA in situ) PMID:33798452
- Zfp871 (zinc finger protein 871): (TS22, RNA in situ) PMID:34321999
- Zhx1: (TS22, RNA in situ) PMID:21862448; (TS22, RNA in situ) PMID:33798452; 1 more
- Zhx2: (TS23, immunohistochemistry) PMID:19515908; (TS22, RNA in situ) PMID:33798452; 2 more
- Zkscan6: (TS22, RNA in situ) PMID:34321999
- Zmiz2: (TS22, RNA in situ) PMID:34321999
- Zmynd8: (TS22, RNA in situ) PMID:34321999
- Zyg11b: (TS22, RNA in situ) PMID:34321999
